Organism: Homo sapiens
Source: Harmonizome dataset WikiPathways Pathways 2014
Set type: pathway

Genes (18):
ERG, GJA1, HAND2, HCN2, HCN4, HDAC4, IGF1, KCNE1, KCNJ2, KCNQ1, MIR1-1, MIR1-2, MIR133A1, MIR133A2, MIR133B, PTBP2, SRF, TMSB4X

Gene set: TarBasePathway(Homo sapiens)
Link: http://www.wikipathways.org/instance/WP1992_r78296
